# phosphoenolpyruvate carboxykinase deficiency

Organism: Homo sapiens
Source: GenCC gene-disease validity submissions

Genes (2):
- PCK1 (phosphoenolpyruvate carboxykinase 1): supportive (autosomal recessive, Orphanet)
- PCK2 (phosphoenolpyruvate carboxykinase 2, mitochondrial): supportive (autosomal recessive, Orphanet) PMID:2044592

Identifier: MONDO:0017320
